# semaphorin receptor complex

Organism: Canis lupus familiaris
Source: Gene Ontology annotations
Aspect: cellular component
Evidence codes: IBA biological aspect of ancestor; IEA electronic annotation

A stable binary complex of a semaphorin and a plexin, together forming a functional semaphorin receptor.

Genes annotated directly: part of, IEA (4):
- MET (MET proto-oncogene, receptor tyrosine kinase)
- PLXNA3 (plexin A3)
- PLXNB2 (plexin B2)
- PLXNB3 (plexin B3)

Genes annotated directly: part of, IBA; IEA (5):
PLXNA1 PLXNA4 PLXNB1 PLXNC1 PLXND1

Identifier: GO:0002116
Synonyms: plexin-neurophilin complex
Parent terms: is a signaling receptor complex
